Relations of Homo sapiens GOLPH3L in curated interaction databases, through Pathway Commons

GOLPH3L interacts with AGR2 (BioGRID) [PMID 30575818]; ARCN1 (BioGRID) [PMID 34473204]; ARL6IP1 (IntAct/BioGRID) [PMID 21516116]; B4GALT4 (BioGRID) [PMID 34473204]; BCAR1 (BioGRID) [PMID 33001583]; BPNT2 (BioGRID) [PMID 33961781]; C1GALT1 (BioGRID) [PMID 34473204]; C5AR1 (BioGRID) [PMID 33961781]; C5AR2 (IntAct/BioGRID) [PMID 28514442, 33961781]; CANT1 (BioGRID) [PMID 34473204]; CD80 (BioGRID) [PMID 33961781]; CHST6 (IntAct/BioGRID) [PMID 28514442, 33961781]; COPA (BioGRID) [PMID 34473204]; COPB1 (BioGRID) [PMID 34473204]; COPB2 (BioGRID) [PMID 34473204]; COPE (BioGRID) [PMID 34473204]; COPG1 (BioGRID) [PMID 34473204]; COPG2 (BioGRID) [PMID 34473204]; COPZ1 (BioGRID) [PMID 34473204]; DIPK1A (BioGRID) [PMID 33961781]; DIPK2A (IntAct/BioGRID) [PMID 26186194, 28514442, 33961781, 34473204]; DNM2 (IntAct) [PMID 32814053]; EBAG9 (BioGRID) [PMID 34473204]; ELAVL1 (BioGRID) [PMID 19322201]; EMC6 (BioGRID) [PMID 33961781].
GOLPH3L interacts with ENTPD7 (IntAct/BioGRID) [PMID 28514442, 33961781]; EXT1 (BioGRID) [PMID 34473204]; FAM20B (BioGRID) [PMID 34473204]; FAM3C (BioGRID) [PMID 34473204]; GALNT2 (BioGRID) [PMID 34473204]; GALNT6 (BioGRID) [PMID 34473204]; GALNT7 (BioGRID) [PMID 34473204]; GALR3 (BioGRID) [PMID 33961781]; GCNT1 (BioGRID) [PMID 34473204]; GDF5-AS1 (BioGRID) [PMID 33961781]; GLB1L2 (IntAct/BioGRID) [PMID 28514442, 33961781]; GLG1 (BioGRID) [PMID 34473204]; GLT8D1 (BioGRID) [PMID 34473204]; GOLIM4 (BioGRID) [PMID 34473204]; GOLM2 (BioGRID) [PMID 34473204]; GPRC5C (IntAct/BioGRID) [PMID 28514442, 33961781]; HTT (IntAct/BioGRID) [PMID 23275563, 32814053]; HYOU1 (BioGRID) [PMID 35831314]; IRF9 (BioGRID) [PMID 33961781]; KRTCAP3 (BioGRID) [PMID 33961781]; LNX1 (IntAct/BioGRID) [PMID 25416956]; MAN1B1 (BioGRID) [PMID 34473204]; MANEA (BioGRID) [PMID 33961781]; MAPK1 (BioGRID) [PMID 35831314]; MGAT2 (BioGRID) [PMID 34473204].
GOLPH3L interacts with MOV10 (BioGRID) [PMID 22658674]; NRAS (IntAct) [PMID 30194290]; P2RX1 (IntAct/BioGRID) [PMID 28514442, 33961781]; PGAP4 (BioGRID) [PMID 34473204]; PNKD (IntAct/BioGRID) [PMID 26186194, 28514442]; POMGNT1 (BioGRID) [PMID 34473204]; RWDD2B (IntAct/BioGRID) [PMID 26186194, 28514442, 33961781]; S1PR1 (IntAct/BioGRID) [PMID 28514442]; SEPTIN9 (BioGRID) [PMID 35831314]; SHMT2 (BioGRID) [PMID 22658674]; SLC39A5 (IntAct/BioGRID) [PMID 28514442, 33961781]; TNFRSF10D (BioGRID) [PMID 33961781]; TNFRSF8 (IntAct/BioGRID) [PMID 28514442, 33961781]; TOR1A (IntAct) [PMID 32814053]; TPST1 (BioGRID) [PMID 34473204]; TPST2 (BioGRID) [PMID 34473204]; VCP (BioGRID) [PMID 23383273]; VNN2 (BioGRID) [PMID 33961781]; ZDHHC17 (IntAct/BioGRID) [PMID 24705354].